microRNA set: COX10-AS1
Species: Homo sapiens
Database: miEAA, NPInter mature

microRNAs (60):
hsa-miR-103a-2-5p, hsa-miR-106a-3p, hsa-miR-106b-3p, hsa-miR-1197, hsa-miR-1249-3p, hsa-miR-132-3p, hsa-miR-135b-5p, hsa-miR-139-3p, hsa-miR-141-3p, hsa-miR-142-3p, hsa-miR-144-3p, hsa-miR-15b-5p, hsa-miR-16-1-3p, hsa-miR-185-3p, hsa-miR-187-3p, hsa-miR-188-3p, hsa-miR-196b-3p, hsa-miR-19b-1-5p, hsa-miR-200a-5p, hsa-miR-20b-3p, hsa-miR-212-5p, hsa-miR-217-5p, hsa-miR-25-3p, hsa-miR-299-3p, hsa-miR-300,
hsa-miR-3167, hsa-miR-335-3p, hsa-miR-3529-5p, hsa-miR-361-3p, hsa-miR-367-3p, hsa-miR-376a-3p, hsa-miR-376b-3p, hsa-miR-376c-3p, hsa-miR-379-3p, hsa-miR-381-3p, hsa-miR-384, hsa-miR-410-3p, hsa-miR-423-5p, hsa-miR-424-5p, hsa-miR-4306, hsa-miR-433-3p, hsa-miR-4458, hsa-miR-4500, hsa-miR-4644, hsa-miR-488-3p, hsa-miR-501-3p, hsa-miR-502-5p, hsa-miR-519d-3p, hsa-miR-526b-3p, hsa-miR-532-3p,
hsa-miR-542-3p, hsa-miR-5590-3p, hsa-miR-582-3p, hsa-miR-665, hsa-miR-670-5p, hsa-miR-6866-3p, hsa-miR-7153-5p, hsa-miR-876-5p, hsa-miR-92b-3p, hsa-miR-93-3p
